Compound: METOPRINE
Species: Homo sapiens
Database: DSigDB
Evidence: PubChem bioassay activity

Targets (7):
- NCOA3 (nuclear receptor coactivator 3): IC50 1.37 uM
- PPARG (peroxisome proliferator activated receptor gamma): Potency 1.8832 uM
- NCOA1 (nuclear receptor coactivator 1): IC50 5.411 uM
- TDP1 (tyrosyl-DNA phosphodiesterase 1): Potency 0.1636 uM; Potency 0.2593 uM
- TNFRSF10B (TNF receptor superfamily member 10b)
- CHRM1 (cholinergic receptor muscarinic 1)
- NFE2L2 (NFE2 like bZIP transcription factor 2): Potency 1.1582 uM; Ratio Potency (uM) 1.18823 uM
